Organism: Rattus norvegicus
Source: miEAA, miRWalk GO mature

microRNAs (1):
- rno-miR-1-3p

microRNA set: GO0016264 gap junction assembly
